Organism: Homo sapiens
Source: Enrichr library Tissue Protein Expression from ProteomicsDB
Set type: proteins with high abundance in a cell line or tissue by mass spectrometry
Resource: https://www.proteomicsdb.org/

Genes (301):
ABCC12 ABHD3 ACCSL ACOD1 ACTRT2 ADAM12 ADGRE3 AFF2 AHI1 AHSA2P ANKAR ANKRD34C ANO9 ARB2BP ARHGAP11A ARHGAP32 ARMCX4 ASAH2 ASB15 ASTL ATAD3B ATF4 ATG2B ATP23 ATP2C2
ATP5F1E B3GALT5 BACE2 BAHCC1 BAIAP3 BCL2L2 BEGAIN BMP15 BMPER C10orf53 C21orf58 C6orf163 CALY CAMTA1 CAPN13 CARD17P CASD1 CATSPER3 CBX4 CCDC110 CCDC144A CCDC154 CCDC71 CCDC81 CCL15
CCNF CD1B CD274 CDCA4 CEACAM7 CEP128 CEP95 CFAP54 CHST11 CLEC2A CLIP4 CLK4 CNKSR2 COA5 COQ4 CSNK1G2-AS1 CSTPP1 CTU2 CUL9 CWH43 CYB5D2 DCAF8L1 DEPDC1B DGAT2 DHDDS
DHRS13 DISC1 DIXDC1 DNAJC16 DNAJC30 DND1 DOLK DRC2 DRC5 DUOX2 DUSP28 EGLN2 ELAVL3 EMC9 ENTPD6 EREG ESCO2 ETNK1 FAM174A FAM187A FAM9B FAM9C FAR2 FBXO11 FBXO34
FLT4 FREM1 FTH1P19 GADL1 GAL3ST4 GALNT8 GLB1L2 GPR87 GPRIN1 HCRTR1 HELZ HHLA2 HLA-DQB2 IDO2 IFT56 IGSF9B INSM2 IPPK IQCB1 IQCF3 IRAK2 JAKMIP2 KCNH1 KCNK6 KIF26B
KIF27 KLF6 KLHDC2 KLHL11 KLHL3 KLHL8 KRABD5 KRT28 KRTCAP3 LEPR LHFPL6 LIAS LINC01548 LONRF1 LRIG1 LRIT3 LRP3 LRRC2 LRRC23 LRRC27 LRRC31 LRRC45 LRRC63 LRRIQ4 LUZP2
LZTS2 MALAT1 MARCHF11 MCCD1 MCTP1 MED26 METRNL METTL15 METTL25B METTL4 MIIP MOV10L1 MT1L MTMR10 MTMR7 MUTYH MYO1H MYOCD MYT1L NAV3 NDST3 NGF NLRC5 NOD2 NR1I2
NRG2 ODAD3 ONECUT1 OR14K1 OR2AK2 OR56B2 ORC6 OSM P4HA3 PABPC3 PAX9 PCDHAC2 PCDHGA12 PDILT PENK PEX5L PIGL PITPNM3 PKDREJ PLXNA2 PNLIPRP1 PNPLA7 PNRC1 POT1 PREX2
PRR15L PRR16 PRSS33 PTH2R PTPN21 PUS3 PUS7L PWWP2B RAD54L2 RAG2 RASGEF1B RASL10B RASL11A RBM24 REG1B RGS9 RHPN1 RNF113B RNF39 RNPEPL1 ROPN1 SACK1F SAXO1 SCAPER SELE
SEMA4G SEMA5A SETD9 SHPRH SIGLEC9 SIRPG SKP2 SLC16A5 SLC25A17 SLC25A26 SLC26A3 SLC2A13 SLC35B3 SLC39A5 SLC4A8 SLC9A3 SLC9A5 SLC9A8 SLC9C2 SOWAHB SOX5 SPO11 ST13P5 ST3GAL3 ST6GALNAC6
STK40 SYBU TBR1 TERB1 THAP1 TINF2 TLR1 TMEM168 TMEM186 TMEM244 TMEM38B TMEM45B TMEM79 TMPRSS4 TMTC1 TMTC4 TNFRSF21 TOP3A TRIM37 TRIM41 TRIT1 TRPC5 TRPM3 TSHZ1 TTLL5
UBTFL6 UGT1A8 UPRT USF3 VTI1A WDR35 WDR72 WWP1 ZBTB38 ZBTB41 ZFHX3 ZFP28 ZFYVE9 ZNF114 ZNF396 ZNF438 ZNF470 ZNF484 ZNF491 ZNF540 ZNF575 ZNF749 ZNF761 ZNF843 ZNF878
ZNHIT2

Gene list: colonic epithelial cell
